GO term: positive regulation of behavior
Species: Caenorhabditis elegans
Database: Gene Ontology annotations
Description: Any process that activates or increases the frequency, rate or extent of behavior, the internally coordinated responses (actions or inactions) of whole living organisms (individuals or groups) to internal or external stimuli.
Identifier: GO:0048520
Synonyms: up regulation of behavior; up-regulation of behavior; upregulation of behavior
Parent terms: is a regulation of behavior; is a positive regulation of multicellular organismal process
Regulates: positively regulates behavior
Child terms with annotated genes: positive regulation of locomotion involved in locomotory behavior (20); positive regulation of egg-laying behavior (29); positive regulation of male mating behavior (4); positive regulation of mechanosensory behavior (9); positive regulation of feeding behavior (13)
Aspect: biological process
Evidence codes: IMP mutant phenotype

Genes annotated directly (1):
- clk-1 (NADPH-dependent 3-demethoxyubiquinone 3-hydroxylase, mitochondrial): involved in, IMP PMID:14517217

Further genes annotated to more specific terms (70):
act-5, bro-1, cat-2, cfap-20, cup-4, dat-1, dbt-1, deg-3, dop-2, dop-3, eat-17, eat-2, eat-4, ebax-1, egl-21, egl-3, egl-4, eipr-1, eral-1, gex-2, gex-3, grk-2, hlh-6, inx-3, itr-1,
kcnl-2, lury-1, mag-1, mec-10, mec-12, mec-14, mec-15, mec-2, mec-4, mec-6, mec-7, mec-9, nlp-7, nlr-1, nmad-1, npr-22, nsun-1, nsy-1, pde-2, rab-6.2, rnt-1, rund-1, sam-4, sek-1, sem-2,
ser-5, svh-1, toca-1, toca-2, tsp-12, tsp-14, unc-104, unc-29, unc-38, unc-63, usp-46, vps-50, vps-51, vps-52, vps-53, wdr-20, wdr-48, wsp-1, wve-1, zmp-2
